Organism: Homo sapiens
Source: Enrichr library Rummagene transcription factors
Set type: gene sets mined from supplementary tables of open-access papers
Resource: https://rummagene.com/

Genes (40):
IGF2BP1, SOX10, SOX11, SOX12, SOX13, SOX14, SOX15, SOX17, SOX18, SOX2, SOX21, SOX3, SOX30, SOX4, SOX5, SOX6, SOX7, SOX8, SOX9, SP2, SP3, SP4, SP6, SP7, SPIB,
SRF, STAT1, STAT2, STAT3, STAT4, STAT5A, STAT5B, STAT6, TBP, TLR4, TLR8, TP53, TRAF6, YAF2, YY1

Gene list: PMC4391941-ppat.1004737.s012.pdf-2-SOX1 SOX1
Study: PMC4391941
